Organism: Mus musculus
Source: Enrichr library COVID-19 Related Gene Sets 2021
Set type: gene sets from coronavirus studies: infection signatures, host interactors and screen hits
Resource: https://maayanlab.cloud/covid19/

Genes (347):
A2m, Ackr1, Adamts4, Adar, Adm, Agr2, Aida, Aif1, Aldh1a3, Aldh1b1, Alpl, Ambp, Amigo3, Angptl4, Aoah, Aoc1, Hap1, Apobec1, Apoc2, Apod, Apof, Apol6, Areg, Arg1, Arid5a,
Arsi, Asap3, Atf3, Basp1, Batf2, Bcl2l15, Bcl3, Bmal1, Btbd16, Btbd17, C2, C3ar1, C5ar1, Ca13, Cabp4, Calcb, Casp4, Ccl11, CCL13, Ccl19, Ccl2, Ccl20, CCL3L3, Ccl4, Ccl5,
Ccr5, Cd177, Cd180, Cd274, Cd69, Cd72, Cd86, Cdkn1a, Cfb, Ch25h, Chit1, Chl1, Chrna7, Clca1, Cldn2, Clec4d, Clec4e, Clec5a, Cmpk2, Cngb3, Coch, Csf3, Csta1, Cxcl10, Cxcl13,
Cxcl2, Cxcl3, Cxcl5, Cyp7b1, Daxx, Dck, Ddx4, Dhrs9, Dhx58, Dio2, Dmbt1, Dnase1l3, Doc2b, Drd4, Dusp2, Egr1, Egr4, Eif2ak2, Epsti1, Evi2a, F3, F9, Fabp7, Fap, Fbxo39,
Fcer1g, FCGR1A, Fgg, Fosl1, Fst, Gadd45g, Gbp2, Gbp4, Gbp5, Gbp6, Gbp7, Gch1, Rgs16, Gdf15, Gfpt2, Gjb5, Gldc, Glipr2, Gpr141, Gpr15, Gpr31, Gpr35, Gpr65, Gpr84, Grn,
Gtsf1, Gzmk, Hand2, Has1, Has2, Hcar2, Helz2, Herc6, Hk3, Hpse, Hpx, Hsh2d, Ido1, Ifi204, Ifi35, Ifi44, Ifih1, Ifit1, Ifit1bl2, Ifit2, Ifit3, Ifitm3, Ifna4, Ifnb1, Ifng,
Ifnl3, Il10, Il12b, Il12rb1, Il18bp, Il1a, Il1b, Il1r2, Il1rn, Il24, Il4i1, Il5, Il6, Inhba, Irf5, Irf7, Irgm1, Isg15, Isg20, Jph3, Kctd19, Kl, Klhdc8a, Kng1, Lacc1,
Lag3, Lcn2, Lgals3bp, LGALS9B, Lhx2, Lilrb4a, Lipg, Lox, Lrrc25, Lrrc4, Lypd8, Mab21l3, Mafb, Gckr, Mcm10, Mcoln2, Mefv, Misp, Mitd1, Mlkl, Mmp19, Mmp25, Mmp3, Mmp8, Morc1,
Mrgprx3-ps, MS4A6A, Ms4a7, Msr1, Mthfd2, Muc5b, Myd88, Nmi, Nampt, Nav3, Nfil3, Nfkbie, Ninj2, Nlrc5, Nod2, Arc, Npy, Nrip3, Nt5c3, Nts, Oas1b, Oas2, Oas3, Oasl2, Ocstamp,
Ogfr, Or2v1, Parp10, Parp11, Parp12, Parp14, Parp9, Pcdh10, Pdcd1, Pde2a, Pdyn, Phf11, Pim1, Pla1a, Pla2g7, Plac8, Plau, Plekha4, Pml, Pnp, Ppa1, Ppy, Prss22, Psapl1, Psat1,
Psmb8, Pstpip1, Ptafr, Ptges, Ptprt, Ptx3, Rab20, Rasa4, Rasl10b, Retnlb, Rgs1, Rhcg, Rigi, Rnase10, Rnf213, Rsad2, Rtp4, S100a14, Saa1, SAA2-SAA4, Samd9l, Samhd1, Scimp, Sectm1b, Sele,
Selp, SERPINA3, Spic, Sfrp1, Siglec1, Sirpb1a, Slamf7, Slamf8, Slc15a3, Slc17a6, Slc25a22, Slc26a4, Slc2a6, Slc37a2, Slc39a14, Slc7a11, Slc7a8, Slco4a1, SLFN12L, SLFN13, Smc1b, Socs1, Socs3, Xdh, Sp110,
Sprr1a, Stat1, Stat2, Steap4, Syt12, Tacstd2, Tap1, Tarm1, Tcirg1, Tex19.1, Tgfbi, Tgm1, Thbs1, Tifa, Timp1, Tinagl1, Tlr3, Tmc5, Tmem106a, Tmem171, Tmprss3, Tnf, Tnfaip6, Tnfrsf12a, Tnfrsf9,
Tnip3, Tnni1, Tor3a, Tpx2, Trafd1, Trem1, Trex1, Trim15, Trim25, Trim6, Ttk, Uba7, Ubd, Ube2l6, Unc93a, Usp18, Vcan, Xaf1, Xcl1, Zbp1, Zfp536, ZNF705A

Gene set: SARS Perturbation 357 Up Genes from GEN3VA Mouse Lung; Accession: GSE68820 Platform: GPL7202 Entry 4
Study: GSE68820
